Structure: stratum intermedium
Species: Mus musculus
Database: Alliance of Genome Resources curated wild-type expression
Identifier: EMAPA:38082
Parent terms: part of cervical loop
Aspect: anatomical structure

Genes expressed here (123):
- Ahr (aryl-hydrocarbon receptor): (TS28, immunohistochemistry) PMID:12068950
- Alpl (alkaline phosphatase, liver/bone/kidney): (TS26, immunohistochemistry) PMID:23694930; (TS28, immunohistochemistry) PMID:23694930
- Ambn (ameloblastin): (TS26, immunohistochemistry) PMID:19251658
- Amelx (amelogenin, X-linked): (TS27, immunohistochemistry) PMID:27494172; (TS24, immunohistochemistry) PMID:19097165; 3 more
- Arnt (aryl hydrocarbon receptor nuclear translocator): (TS28, immunohistochemistry) PMID:12068950; (TS27, RNA in situ) PMID:12502753
- Atf1 (activating transcription factor 1): (TS26, immunohistochemistry) PMID:29445242; (TS24, immunohistochemistry) PMID:29445242
- Atoh1 (atonal bHLH transcription factor 1): (TS27, RNA in situ) PMID:19181188
- Barx2 (BarH-like homeobox 2): (TS24, RNA in situ) PMID:23684768; (TS27, RNA in situ) PMID:23684768
- Bcl11b (B cell leukemia/lymphoma 11B): (TS26, immunohistochemistry) PMID:19251658
- Becn1 (beclin 1, autophagy related): (TS27, immunohistochemistry) PMID:23793984; (TS24, immunohistochemistry) PMID:23793984; 2 more
- Bmp2 (bone morphogenetic protein 2): (TS26, immunohistochemistry) PMID:14688221
- Bmpr1a (bone morphogenetic protein receptor, type 1A): (TS26, immunohistochemistry) PMID:16432712; (TS25, immunohistochemistry) PMID:16432712
- Bmpr2 (bone morphogenetic protein receptor type 2): (TS25, immunohistochemistry) PMID:16432712; (TS26, immunohistochemistry) PMID:16432712
- Bsg (basigin): (TS24, immunohistochemistry) PMID:20369361; (TS23, immunohistochemistry) PMID:20369361; 2 more
- Capn1 (calpain 1): (TS27, immunohistochemistry) PMID:19683220; (TS26, immunohistochemistry) PMID:19683220
- Capn2 (calpain 2): (TS26, immunohistochemistry) PMID:19683220; (TS27, immunohistochemistry) PMID:19683220; 1 more
- Casp7 (caspase 7): (TS25, immunohistochemistry) PMID:23713787
- Cast (calpastatin): (TS28, immunohistochemistry) PMID:19683220; (TS27, immunohistochemistry) PMID:19683220; 1 more
- Cav1 (caveolin 1, caveolae protein): (TS24, immunohistochemistry) PMID:27075451
- Ccn2 (cellular communication network factor 2): (TS24, immunohistochemistry) PMID:28825193; (TS27, immunohistochemistry) PMID:28825193
- Cd2ap (CD2-associated protein): (TS25, immunohistochemistry) PMID:18177421
- Cdh1 (cadherin 1): (TS28, immunohistochemistry) PMID:21038445; (TS25, immunohistochemistry) PMID:8619966; 7 more
- Cemip2 (cell migration inducing hyaluronidase 2): (TS28, knock-in reporter) PMID:37449307
- Cldn1 (claudin 1): (TS27, RNA in situ) PMID:17075866
- Cldn10 (claudin 10): (TS27, RNA in situ) PMID:17075866; (TS27, immunohistochemistry) PMID:33195274
- Cldn4 (claudin 4): (TS27, RNA in situ) PMID:17075866
- Ctnnb1 (catenin beta 1): (TS22, immunohistochemistry) PMID:9615388; (TS23, immunohistochemistry) PMID:9615388; 2 more
- Dact2 (dishevelled-binding antagonist of beta-catenin 2): (TS26, RNA in situ) PMID:20170752; (TS24, RNA in situ) PMID:20170752
- Dag1 (dystroglycan 1): (TS27, immunohistochemistry) PMID:23722005; (TS28, immunohistochemistry) PMID:23722005
- Dcn (decorin): (TS25, immunohistochemistry) PMID:22355375
- Dlx2 (distal-less homeobox 2): (TS24, immunohistochemistry) PMID:7554927; (TS24, RNA in situ) PMID:11180832; 2 more
- Dsc3 (desmocollin 3): (TS26, immunohistochemistry) PMID:41253053; (TS26, RNA in situ) PMID:41253053
- Dsg1a (desmoglein 1 alpha): (TS23, immunohistochemistry) PMID:9615388; (TS24, immunohistochemistry) PMID:9615388; 4 more
- Dsg2 (desmoglein 2): (TS26, immunohistochemistry) PMID:11878758; (TS26, immunohistochemistry) PMID:9615388; 3 more
- Dsp (desmoplakin): (TS28, immunohistochemistry) PMID:21038445
- Dspp (dentin sialophosphoprotein): (TS21, immunohistochemistry) PMID:16937369
- Egfr (epidermal growth factor receptor): (TS26, immunohistochemistry) PMID:15690356; (TS24, immunohistochemistry) PMID:15690356
- Enam (enamelin): (TS26, immunohistochemistry) PMID:19251658
- Enpp2 (ectonucleotide pyrophosphatase/phosphodiesterase 2): (TS26, RNA in situ) PMID:9853961
- Erbb2 (erb-b2 receptor tyrosine kinase 2): (TS26, immunohistochemistry) PMID:15690356; (TS24, immunohistochemistry) PMID:15690356
- Fgf4 (fibroblast growth factor 4): (TS26, immunohistochemistry) PMID:14688221; (TS25, immunohistochemistry) PMID:14688221
- Fhl2 (four and a half LIM domains 2): (TS24, immunohistochemistry) PMID:22461197; (TS26, immunohistochemistry) PMID:22461197
- Fmod (fibromodulin): (TS25, immunohistochemistry) PMID:22355375
- Foxi3 (forkhead box I3): (TS27, RNA in situ) PMID:23441037
- Frg1 (FSHD region gene 1): (TS27, RNA in situ) PMID:27234941; (TS27, immunohistochemistry) PMID:27234941; 2 more
- Gapdh (glyceraldehyde-3-phosphate dehydrogenase): (TS25, RNA in situ) PMID:18228199; (TS26, RNA in situ) PMID:18228199; 1 more
- Gja1 (gap junction protein, alpha 1): (TS27, immunohistochemistry) PMID:18946008; (TS28, immunohistochemistry) PMID:18946008
- Gnrh1 (gonadotropin releasing hormone 1): (TS28, immunohistochemistry) PMID:15155575; (TS27, immunohistochemistry) PMID:15155575
- Gtf2i (general transcription factor II I): (TS27, RNA in situ) PMID:17823943
- Gtf2ird1 (general transcription factor II I repeat domain-containing 1): (TS27, RNA in situ) PMID:17823943
- Has3 (hyaluronan synthase 3): (TS24, RNA in situ) PMID:27289075; (TS28, RNA in situ) PMID:27289075; 1 more
- Homer1 (homer scaffolding protein 1): (TS27, immunohistochemistry) PMID:32070057; (TS28, immunohistochemistry) PMID:32070057
- Homer2 (homer scaffolding protein 2): (TS27, immunohistochemistry) PMID:32070057; (TS28, immunohistochemistry) PMID:32070057; 1 more
- Homer3 (homer scaffolding protein 3): (TS27, immunohistochemistry) PMID:32070057; (TS28, immunohistochemistry) PMID:32070057
- Irf6 (interferon regulatory factor 6): (TS27, RNA in situ) PMID:23239958; (TS24, RNA in situ) PMID:23239958
- Irx1 (Iroquois homeobox 1): (TS26, immunohistochemistry) PMID:28746823; (TS27, knock-in reporter) PMID:28746823
- Itm2a (integral membrane protein 2A): (TS27, RNA in situ) PMID:25079563; (TS28, RNA in situ) PMID:25079563
- Jag1 (jagged 1): (TS26, RNA in situ) PMID:9108364
- Jup (junction plakoglobin): (TS26, immunohistochemistry) PMID:11878758; (TS26, immunohistochemistry) PMID:11669375; 3 more
- Klf10 (Kruppel-like transcription factor 10): (TS26, immunohistochemistry) PMID:26310138; (TS24, immunohistochemistry) PMID:26310138; 2 more
- Krt5 (keratin 5): (TS27, immunohistochemistry) PMID:29684584
- Lin28a (lin-28 homolog A): (TS24, immunohistochemistry) PMID:28683410; (TS26, immunohistochemistry) PMID:28683410
- Map1lc3a (microtubule-associated protein 1 light chain 3 alpha): (TS28, immunohistochemistry) PMID:23052835; (TS26, immunohistochemistry) PMID:23052835; 1 more
- Map2k1 (mitogen-activated protein kinase kinase 1): (TS23, immunohistochemistry) PMID:18203667
- Map2k2 (mitogen-activated protein kinase kinase 2): (TS23, immunohistochemistry) PMID:18203667
- Mapk1 (mitogen-activated protein kinase 1): (TS27, immunohistochemistry) PMID:28825193
- Mapk3 (mitogen-activated protein kinase 3): (TS27, immunohistochemistry) PMID:28825193
- Mdk (midkine): (TS26, RNA in situ) PMID:7698992
- Mir140 (microRNA 140): (TS24, RNA in situ) PMID:20102707
- Mir141 (microRNA 141): (TS24, RNA in situ) PMID:20102707
- Mir31 (microRNA 31): (TS24, RNA in situ) PMID:20102707
- Mir455 (microRNA 455): (TS26, RNA in situ) PMID:20102707
- Mir875 (microRNA 875): (TS24, RNA in situ) PMID:20102707
- Msx2 (msh homeobox 2): (TS24, RNA in situ) PMID:1358591; (TS25, RNA in situ) PMID:1358591; 1 more
- mt-Atp6 (ATP synthase 6, mitochondrial): (TS26, RNA in situ) PMID:21213027; (TS24, RNA in situ) PMID:21213027; 1 more
- Mtnr1a (melatonin receptor 1A): (TS26, immunohistochemistry) PMID:27494172; (TS27, immunohistochemistry) PMID:27494172
- Mtnr1b (melatonin receptor 1B): (TS27, immunohistochemistry) PMID:27494172; (TS26, immunohistochemistry) PMID:27494172
- Ncam1 (neural cell adhesion molecule 1): (TS22, RNA in situ) PMID:12489161
- Nectin1 (nectin cell adhesion molecule 1): (TS27, RNA in situ) PMID:21038445
- Nectin3 (nectin cell adhesion molecule 3): (TS27, RNA in situ) PMID:21038445; (TS28, RNA in situ) PMID:21038445
- Nectin4 (nectin cell adhesion molecule 4): (TS27, RNA in situ) PMID:21038445; (TS28, RNA in situ) PMID:21038445
- Nell1 (NEL-like 1): (TS24, immunohistochemistry) PMID:23264108; (TS26, immunohistochemistry) PMID:23264108
- Notch1 (notch 1): (TS22, RNA in situ) PMID:10704869; (TS26, RNA in situ) PMID:37330998; 4 more
- Notch2 (notch 2): (TS22, RNA in situ) PMID:10704869; (TS26, immunohistochemistry) PMID:10704873
- Nrp2 (neuropilin 2): (TS26, RNA in situ) PMID:11231073; (TS24, RNA in situ) PMID:11231073
- Numb (NUMB endocytic adaptor protein): (TS28, immunohistochemistry) PMID:23841055
- Ocln (occludin): (TS28, immunohistochemistry) PMID:28331230; (TS25, immunohistochemistry) PMID:12507281; 1 more
- Orai1 (ORAI calcium release-activated calcium modulator 1): (TS27, immunohistochemistry) PMID:26178077
- Pcna (proliferating cell nuclear antigen): (TS24, immunohistochemistry) PMID:26310138; (TS26, immunohistochemistry) PMID:18082678
- Pdlim7 (PDZ and LIM domain 7): (TS26, immunohistochemistry) PMID:20706776; (TS27, immunohistochemistry) PMID:20706776; 1 more
- Perp (PERP, TP53 apoptosis effector): (TS24, RNA in situ) PMID:24865245; (TS24, immunohistochemistry) PMID:24865245; 2 more
- Pgk1 (phosphoglycerate kinase 1): (TS25, RNA in situ) PMID:18228199; (TS26, RNA in situ) PMID:18228199
- Phospho1 (phosphatase, orphan 1): (TS28, immunohistochemistry) PMID:23694930
- Pitx2 (paired-like homeodomain transcription factor 2): (TS26, RNA in situ) PMID:9541211; (TS27, RNA in situ) PMID:18082678; 1 more
- Pkp1 (plakophilin 1): (TS24, immunohistochemistry) PMID:27015268
- Postn (periostin, osteoblast specific factor): (TS25, immunohistochemistry) PMID:15386274
- Pou5f1 (POU domain, class 5, transcription factor 1): (TS26, immunohistochemistry) PMID:22159899
- Ppp3cb (protein phosphatase 3, catalytic subunit, beta isoform): (TS27, immunohistochemistry) PMID:22984995
- Ppp3r1 (protein phosphatase 3, regulatory subunit B, alpha isoform (calcineurin B, type I)): (TS27, immunohistochemistry) PMID:22984995
- Ptch1 (patched 1): (TS23, RNA in situ) PMID:34353359
- Ptch2 (patched 2): (TS23, RNA in situ) PMID:34353359
- Rpl21 (ribosomal protein L21): (TS26, RNA in situ) PMID:20043235; (TS25, RNA in situ) PMID:20043235
- Runx3 (runt related transcription factor 3): (TS27, RNA in situ) PMID:23684768
- Sack1h (scaffolding CK1 anchoring protein H): (TS23, immunohistochemistry) PMID:29676651
- Sdc2 (syndecan 2): (TS22, immunohistochemistry) PMID:32220631
- Sdc4 (syndecan 4): (TS28, immunohistochemistry) PMID:25174688
- Sema3c (sema domain, immunoglobulin domain (Ig), short basic domain, secreted, (semaphorin) 3C): (TS24, RNA in situ) PMID:11231073
- Shh (sonic hedgehog signaling molecule): (TS26, RNA in situ) PMID:29155305; (TS24, RNA in situ) PMID:29155305; 2 more
- Slc2a1 (solute carrier family 2 (facilitated glucose transporter), member 1): (TS28, immunohistochemistry) PMID:22226978; (TS27, immunohistochemistry) PMID:22226978
- Slit1 (slit guidance ligand 1): (TS26, RNA in situ) PMID:12591596; (TS27, RNA in situ) PMID:12591596
- Smad2 (SMAD family member 2): (TS27, immunohistochemistry) PMID:28825193
- Smad3 (SMAD family member 3): (TS27, immunohistochemistry) PMID:28825193
- Sox2 (SRY (sex determining region Y)-box 2): (TS26, immunohistochemistry) PMID:22835638; (TS27, immunohistochemistry) PMID:22835638; 2 more
- Sox9 (SRY (sex determining region Y)-box 9): (TS26, RNA in situ) PMID:9541211
- Sulf1 (sulfatase 1): (TS27, RNA in situ) PMID:22351753
- Tgfb1 (transforming growth factor, beta 1): (TS24, immunohistochemistry) PMID:28825193; (TS27, immunohistochemistry) PMID:28825193
- Tjp1 (tight junction protein 1): (TS26, immunohistochemistry) PMID:12507281; (TS25, immunohistochemistry) PMID:12507281
- Tjp2 (tight junction protein 2): (TS25, immunohistochemistry) PMID:12507281; (TS26, immunohistochemistry) PMID:12507281
- Tor1aip2 (torsin A interacting protein 2): (TS24, RNA in situ) PMID:20623326; (TS25, RNA in situ) PMID:20623326; 1 more
- Tuft1 (tuftelin 1): (TS27, immunohistochemistry) PMID:9199671
- Wnt10b (WNT family member 10B): (TS26, immunohistochemistry) PMID:14688221
- Wnt11 (WNT family member 11): (TS27, RNA in situ) PMID:23684768
- Wnt5a (WNT family member 5A): (TS23, RNA in situ) PMID:21879290; (TS25, RNA in situ) PMID:21879290; 1 more
